# transcription by RNA polymerase III

Organism: Danio rerio
Source: Gene Ontology annotations
Aspect: biological process
Evidence codes: IBA biological aspect of ancestor; IEA electronic annotation; ISS sequence or structural similarity

The synthesis of RNA from a DNA template by RNA polymerase III, originating at an RNAP III promoter.

Genes annotated directly (2):
- polr1d (RNA polymerase I and III subunit D): involved in, IBA
- tbp (TATA box binding protein): involved in, ISS

Genes annotated directly: involved in, IEA (5):
gtf3c3 polr3g polr3gla polr3glb zgc:171971

Further genes annotated to more specific terms (11):
polr3b, gtf3c2, bdp1, crcp, zgc:162472, ice2, polr3a, snapc4, gtf3c5, gtf3c4, gtf3c1

Identifier: GO:0006383
Synonyms: transcription from Pol III promoter; transcription from RNA polymerase III promoter
Parent terms: is a DNA-templated transcription
Child terms with annotated genes: transcription initiation at RNA polymerase III promoter (8); termination of RNA polymerase III transcription (1); 5S class rRNA transcription by RNA polymerase III (2); snRNA transcription by RNA polymerase III (3); tRNA transcription by RNA polymerase III (1)
